Organism: Mus musculus
Source: Gene Ontology annotations
Aspect: biological process
Evidence codes: IEA electronic annotation

Genes annotated directly (2):
- Adra1b (adrenergic receptor, alpha 1b): involved in, IEA
- Adra1a (adrenergic receptor, alpha 1a): involved in, IEA

Further genes annotated to more specific terms (3):
Adra1d Calca Chrna7

GO term: regulation of systemic arterial blood pressure by carotid sinus baroreceptor feedback
The process that modulates blood pressure by sensing the amount of stretch occurring in large arteries and responding to the input via central nervous system control.
Identifier: GO:0001978
Synonyms: carotid sinus baroreceptor feedback regulation of systemic arterial blood pressure
Parent terms: is a nervous system process involved in regulation of systemic arterial blood pressure; part of regulation of systemic arterial blood pressure by baroreceptor feedback
Child terms with annotated genes: baroreceptor response to decreased systemic arterial blood pressure (2); baroreceptor response to increased systemic arterial blood pressure (3)
